Relations of Homo sapiens NME7 in curated interaction databases, through Pathway Commons

NME7 interacts with AMOTL2 (IntAct/BioGRID) [PMID 32296183]; AMPD2 (IntAct/BioGRID) [PMID 27173435]; ANKK1 (BioGRID) [PMID 33961781]; ARHGAP9 (IntAct/BioGRID) [PMID 32296183]; BTBD6 (IntAct/BioGRID) [PMID 32296183]; BTRC (IntAct/BioGRID) [PMID 25900982, 28514442, 33961781]; CAPN10 (BioGRID) [PMID 33961781]; CARD10 (IntAct/BioGRID) [PMID 32296183]; CBY2 (IntAct/BioGRID) [PMID 32296183]; CCDC136 (BioGRID) [PMID 32296183]; CCDC33 (BioGRID) [PMID 32296183]; CCDC88B (IntAct/BioGRID) [PMID 32296183]; CCHCR1 (IntAct/BioGRID) [PMID 25416956, 29892012, 32296183]; CCL3 (BioGRID) [PMID 33961781]; CCNF (BioGRID) [PMID 33729478]; CCP110 (IntAct) [PMID 35709258]; CDC42EP2 (IntAct/BioGRID) [PMID 25416956, 32296183]; CDK5RAP2 (BioGRID) [PMID 21135143]; CEP104 (IntAct/BioGRID) [PMID 26638075]; CEP128 (IntAct/BioGRID) [PMID 26638075]; CEP135 (IntAct/BioGRID) [PMID 26638075]; CEP162 (IntAct/BioGRID) [PMID 26638075]; CEP170 (IntAct/BioGRID) [PMID 26638075]; CEP290 (IntAct/BioGRID) [PMID 26638075]; CEP63 (IntAct/BioGRID) [PMID 26638075, 35709258].
NME7 interacts with CEP72 (IntAct/BioGRID) [PMID 25416956, 27107012, 31515488, 32296183]; CEP89 (IntAct/BioGRID) [PMID 26638075]; CFAP141 (IntAct/BioGRID) [PMID 25416956, 32296183, 33961781]; CNTRL (IntAct/BioGRID) [PMID 26638075]; CNTROB (IntAct/BioGRID) [PMID 26638075]; CPEB4 (BioGRID) [PMID 29395067]; CSPP1 (IntAct/BioGRID) [PMID 26186194, 28514442]; DDIT4L (IntAct/BioGRID) [PMID 32296183]; DDX1 (IntAct/BioGRID) [PMID 21988832]; DISC1 (IntAct/BioGRID) [PMID 32296183]; DNAI7 (IntAct/BioGRID) [PMID 32296183]; DNAJB7 (BioGRID) [PMID 33961781]; EFHC2 (IntAct/BioGRID) [PMID 32296183]; FAM184A (BioGRID) [PMID 33957083]; FBXO32 (BioGRID) [PMID 33462405]; FKBP6 (IntAct/BioGRID/HPRD) [PMID 16189514, 32296183]; FLOT1 (IntAct/BioGRID) [PMID 32296183]; FOSL1 (IntAct/BioGRID) [PMID 21516116, 25416956, 32296183]; FOSL2 (IntAct/BioGRID) [PMID 32296183]; GARRE1 (BioGRID) [PMID 29395067]; GATAD2B (IntAct/BioGRID) [PMID 32296183]; GLIS2 (IntAct/BioGRID) [PMID 32296183]; GLUL (IntAct/BioGRID) [PMID 26186194, 28514442, 33961781]; GOLGA2 (IntAct/BioGRID) [PMID 25416956, 32296183]; GSC2 (IntAct/BioGRID) [PMID 32296183].
NME7 interacts with HAUS8 (IntAct/BioGRID) [PMID 32296183]; HNF4A (BIND) [PMID 14988562]; HNRNPH1 (BioGRID) [PMID 26760575]; HSPA12B (BioGRID) [PMID 33961781]; HSPA1A (BioGRID) [PMID 32687490]; HSPA1B (BioGRID) [PMID 32687490]; HSPA7 (BioGRID) [PMID 32687490]; IKZF1 (IntAct/BioGRID) [PMID 27107012, 32296183]; IKZF3 (IntAct/BioGRID) [PMID 32296183]; INAVA (BioGRID) [PMID 33961781]; INCA1 (IntAct/BioGRID) [PMID 32296183]; IQCN (IntAct/BioGRID) [PMID 28514442, 33961781]; ISY1 (IntAct/BioGRID) [PMID 32296183]; KIAA0753 (IntAct/BioGRID) [PMID 26638075]; KRT18 (IntAct/BioGRID/HPRD) [PMID 16189514, 32296183]; KRT75 (IntAct/BioGRID) [PMID 32296183]; LATS2 (BioGRID) [PMID 24255178]; LGALS3BP (IntAct/BioGRID) [PMID 26496610]; LNX1 (IntAct/BioGRID) [PMID 21516116, 25416956, 29892012, 32296183]; LRRC27 (BioGRID) [PMID 33961781]; LRRK2 (IntAct) [PMID 31046837]; LZTS2 (BioGRID) [PMID 29395067]; MAP4K4 (BioGRID) [PMID 21988832]; MED11 (IntAct/BioGRID) [PMID 32296183]; MED30 (IntAct/BioGRID) [PMID 32296183].
NME7 interacts with MEI4 (IntAct/BioGRID) [PMID 32296183]; MEOX2 (BioGRID) [PMID 32296183]; MIB1 (BioGRID) [PMID 31462741]; MIF (BioGRID) [PMID 35271311]; MYC (BIND/BioGRID) [PMID 12808131, 29467282]; MYOT (IntAct/BioGRID) [PMID 25416956]; MZT1 (IntAct/BioGRID) [PMID 26496610, 28514442, 33961781]; MZT2B (IntAct/BioGRID) [PMID 26186194, 28514442, 33961781]; NAB2 (IntAct/BioGRID) [PMID 25416956, 32296183]; NAGS (BioGRID) [PMID 33961781]; NEDD1 (IntAct/BioGRID) [PMID 26496610, 33961781]; NEFL (IntAct/BioGRID) [PMID 25416956, 32296183]; NEURL4 (IntAct) [PMID 29426014]; NFKBIL1 (IntAct/BioGRID) [PMID 32296183]; NIF3L1 (IntAct/BioGRID) [PMID 32296183]; NIN (IntAct/BioGRID) [PMID 26638075, 28718761]; NINL (IntAct/BioGRID) [PMID 26638075]; NME4 (IntAct/BioGRID) [PMID 32296183]; NT5C (BioGRID) [PMID 33961781]; NT5C2 (IntAct/BioGRID/HPRD) [PMID 16189514, 25416956]; NUDCD1 (IntAct) [PMID 29021621]; ODF2 (IntAct/BioGRID) [PMID 26638075]; OFD1 (IntAct/BioGRID) [PMID 21988832, 26638075]; PAX4 (BioGRID) [PMID 32296183]; PCED1B (BioGRID) [PMID 26186194].
NME7 interacts with PCM1 (IntAct/BioGRID) [PMID 26638075]; PIAS2 (IntAct/BioGRID) [PMID 32296183]; PICK1 (IntAct/BioGRID) [PMID 32296183]; PLEKHA4 (BioGRID) [PMID 31091453]; PLK4 (BioGRID) [PMID 27872092]; PLPPR2 (IntAct/BioGRID) [PMID 26186194, 28514442, 33961781]; POU6F2 (IntAct/BioGRID) [PMID 32296183]; PPP4R1L (BioGRID) [PMID 33961781]; PREP (BioGRID) [PMID 35831314]; PRICKLE3 (IntAct/BioGRID) [PMID 28514442, 33961781]; PRKN (BioGRID) [PMID 35256949]; PROSER3 (IntAct/BioGRID) [PMID 32296183]; PSMA1 (IntAct/BioGRID) [PMID 32296183]; RAB12 (BioGRID) [PMID 35831314]; REL (IntAct/BioGRID) [PMID 25416956]; RET (BioGRID) [PMID 26638075]; RPGRIP1L (IntAct/BioGRID) [PMID 26638075]; RUBCN (IntAct/BioGRID) [PMID 32296183]; S100A4 (BioGRID) [PMID 33961781]; SCAF11 (IntAct/BioGRID) [PMID 26496610]; SHTN1 (IntAct/BioGRID) [PMID 25416956, 32296183]; SNAPIN (IntAct/BioGRID) [PMID 32296183]; SNX32 (IntAct/BioGRID) [PMID 32296183]; SOHLH1 (BioGRID) [PMID 33961781]; SSX2IP (IntAct/BioGRID) [PMID 26638075].
NME7 interacts with STIL (IntAct/BioGRID) [PMID 26638075]; SWSAP1 (BioGRID) [PMID 33961781]; SYCE1 (IntAct/BioGRID) [PMID 25416956, 32296183]; TCF4 (IntAct/BioGRID) [PMID 25416956, 32296183]; TCHP (IntAct/BioGRID/HPRD) [PMID 16189514, 25416956, 27173435, 31515488, 32296183]; TEKT1 (IntAct/BioGRID) [PMID 32296183]; TEPSIN (IntAct/BioGRID) [PMID 32296183]; THAP10 (IntAct/BioGRID) [PMID 32296183]; TNIP1 (IntAct/BioGRID) [PMID 21516116, 21988832, 25416956, 32296183]; TNNI2 (IntAct/BioGRID) [PMID 32296183]; TNRC6A (BioGRID) [PMID 29395067]; TNRC6B (BioGRID) [PMID 29395067]; TNRC6C (BioGRID) [PMID 29395067]; TRIM27 (IntAct/BioGRID) [PMID 25416956]; TRIM48 (IntAct/BioGRID) [PMID 32296183]; TRIM67 (BioGRID) [PMID 36215168]; TUBG1 (IntAct/BioGRID) [PMID 23443559, 26496610, 27173435, 35271311]; TUBG2 (IntAct/BioGRID) [PMID 28514442, 33961781]; TUBGCP2 (IntAct/BioGRID) [PMID 23443559, 26496610]; TUBGCP3 (BioGRID) [PMID 23443559]; TUBGCP4 (IntAct/BioGRID) [PMID 26496610, 27173435]; TUBGCP5 (IntAct/BioGRID) [PMID 26496610, 28514442, 33961781]; TUFT1 (IntAct/BioGRID) [PMID 21988832]; TXNDC12 (IntAct/BioGRID) [PMID 28514442, 33961781]; WNT2 (BioGRID) [PMID 26186194].
NME7 interacts with WWP1 (BioGRID) [PMID 35264565]; YWHAQ (BioGRID) [PMID 15161933]; ZBTB48 (IntAct/BioGRID) [PMID 25416956, 32296183]; ZFP36 (BioGRID) [PMID 29395067]; ZNF23 (IntAct/BioGRID) [PMID 32296183]; ZNF263 (IntAct/BioGRID/HPRD) [PMID 16189514]; ZNF343 (IntAct/BioGRID) [PMID 32296183]; ZNF385C (BioGRID) [PMID 33961781]; ZNF444 (BioGRID) [PMID 33961781]; ZNF526 (IntAct/BioGRID) [PMID 32296183]; ZNF620 (IntAct/BioGRID) [PMID 32296183].